Compound: PD230962
Species: Homo sapiens
Database: Probes & Drugs

Targets (4):
- CYP1A2 (cytochrome P450 family 1 subfamily A member 2): biochemical pActivity 5.4
- KDM4E (lysine demethylase 4E): biochemical pActivity 4.5
- KMT2A (lysine methyltransferase 2A): biochemical pActivity 5.1
- MEN1 (menin 1): biochemical pActivity 5.1
